GO term: tetrahydrofolylpolyglutamate synthase activity
Species: Sus scrofa
Database: Gene Ontology annotations
Description: Catalysis of the reaction: ATP + tetrahydrofolyl-(Glu)(n) + L-glutamate = ADP + phosphate + tetrahydrofolyl-(Glu)(n+1).
Identifier: GO:0004326
Synonyms: folylpolyglutamate synthase activity
Parent terms: is a acid-amino acid ligase activity
Aspect: molecular function
Evidence codes: IBA biological aspect of ancestor; IEA electronic annotation

Genes annotated directly (1):
- FPGS (folylpolyglutamate synthase): enables, IEA; IBA
